Gene set: phosphatidylinositol trisphosphate phosphatase activity
Species: Homo sapiens
Database: Harmonizome dataset GO Molecular Function Annotations 2025
Description: Catalysis of the reaction: phosphatidylinositol trisphosphate + H2O = phosphatidylinositol bisphosphate + phosphate. (Gene Ontology, GO_0034594)
Link: http://amigo.geneontology.org/amigo/term/GO:0034594
Set type: molecular function
Association: gene-molecular function associations from curated gene annotations
Measurement: association by literature curation

Genes (7):
- INPP5D (inositol polyphosphate-5-phosphatase D)
- INPP5J (inositol polyphosphate-5-phosphatase J)
- INPP5K (inositol polyphosphate-5-phosphatase K)
- INPPL1 (inositol polyphosphate phosphatase like 1)
- PTEN (phosphatase and tensin homolog)
- TPTE (transmembrane phosphatase with tensin homology)
- TPTE2 (transmembrane phosphoinositide 3-phosphatase and tensin homolog 2)
